Organism: Homo sapiens
Source: miEAA, miRPathDB GO Molecular function mature

microRNAs (2):
hsa-miR-424-3p, hsa-miR-548ad-3p

microRNA set: ionotropic glutamate receptor activity
